Organism: Homo sapiens
Source: Enrichr library CellMarker Augmented 2021
Set type: marker genes of a cell type
Resource: http://biocc.hrbmu.edu.cn/CellMarker/

Genes (100):
ITGAL CD3E IL2RG SELL TNFSF8 HCST NCF4 GIMAP5 CYTIP CD37 MYO1F IL3RA RASAL3 C1orf162 WAS IL18RAP GBP5 SLAMF1 ARHGAP25 GPR65 IL16 PSTPIP1 NCF1C PLEK CD244
GIMAP4 GZMA CD52 ARHGAP9 JAML PIK3R5 LCP2 HCLS1 ARHGAP30 FCER1G CD53 IL10RA LILRB2 TBX21 PTPRC BIN2 GIMAP7 GNLY C11orf21 GIMAP8 RNASE6 CD247 CCL4 GMFG CSF2RB
SIGLEC9 GZMK SASH3 TNFRSF1B TIPE2 SLA TNFRSF4 TYROBP TBC1D10C SNX20 PRF1 EVI2B HAVCR2 CXCR3 CD48 DPEP2 CD5 TRGC2 FGR GZMH NCF1B ALOX5AP TRAF3IP3 AOAH CD2
LST1 S1PR4 GIMAP6 GIMAP1 CTSW ITGAX OSM TAGAP NKG7 CCR5 CD300A PARVG GZMB MNDA DOK2 MYO1G LAPTM5 LTB CST7 CYTH4 LSP1 CEACAM21 ITGB2 SELPLG NCF1

Gene set: Plasmacytoid Dendritic cell:Peripheral Blood
